caf1
Homo sapiens, Harmonizome dataset GeneRIF Biological Term Annotations

Set type: biological term
Association: gene-biological term associations from literature-supported statements describing functions of genes
Measurement: association by literature curation

Genes (19):
- PABPC1 (poly(A) binding protein cytoplasmic 1)
- PRMT1 (protein arginine methyltransferase 1)
- MAPKAPK2 (MAPK activated protein kinase 2)
- RBBP4 (RB binding protein 4, chromatin remodeling factor)
- PCNA (proliferating cell nuclear antigen)
- ASF1B (anti-silencing function 1B histone chaperone)
- CNOT8 (CCR4-NOT transcription complex subunit 8)
- CHAF1A (chromatin assembly factor 1 subunit A)
- CHAF1B (chromatin assembly factor 1 subunit B)
- HIRA (histone cell cycle regulator)
- CBX5 (chromobox 5)
- TOB1 (transducer of ERBB2, 1)
- BTG2 (BTG anti-proliferation factor 2)
- CNOT7 (CCR4-NOT transcription complex subunit 7)
- CPEB3 (cytoplasmic polyadenylation element binding protein 3)
- ASF1A (anti-silencing function 1A histone chaperone)
- H4C16 (H4 histone 16)
- CNOT1 (CCR4-NOT transcription complex subunit 1)
- DMC1 (DNA meiotic recombinase 1)
